Phenotype: increased circulating factor VIII level
Species: Mus musculus
Database: Mouse Genome Informatics, Mammalian Phenotype annotations of single-gene genotypes
Description: greater levels of the antihemophilic factor that is part of the factor VIII/von Willebrand factor complex; it is produced in the liver and acts in the intrinsic pathway of blood coagulation; it serves as a cofactor in factor X activation and this action is markedly enhanced by small amounts of thrombin
Identifier: MP:0012329
Synonyms: increased AHF level; increased anti-hemophilic factor level; increased Coagulation Factor VIII level
Parent terms: is a abnormal circulating factor VIII level; is a increased circulating protein level

Genes whose perturbation gives this phenotype (3):
- Kif13b (kinesin family member 13B): Kif13b<tm1.1Noh>/Kif13b<tm1.1Noh> PMID:24469637
- Bmal1 (basic helix-loop-helix ARNT like 1): Bmal1<tm1Bra>/Bmal1<tm1Bra> PMID:21799179
- F3 (coagulation factor III, tissue factor): F3<tm1Dwr>/F3<+> PMID:15961065
